# Cri-Du-Chat Syndrome

Organism: Homo sapiens
Source: Harmonizome dataset DisGeNET Gene-Disease Associations
Set type: disease
Association: gene-disease associations curated from genetic association studies
Measurement: genetic association by data aggregation from genome-wide association and other genetic association studies

OMIM mapping confirmed by DO. [SN]. (Human Disease Ontology, DOID_12580)

Genes (10):
- SEMA5A (semaphorin 5A)
- MRPL36 (mitochondrial ribosomal protein L36)
- SLC6A3 (solute carrier family 6 member 3)
- TERT (telomerase reverse transcriptase)
- DNAH5 (dynein axonemal heavy chain 5)
- SMUG1 (single-strand-selective monofunctional uracil-DNA glycosylase 1)
- TRPV6 (transient receptor potential cation channel subfamily V member 6)
- CTNND2 (catenin delta 2)
- IL33R (interleukin 33 receptor)
- EGR1 (early growth response 1)

Link: https://www.disgenet.org/browser/0/1/0/C0010314
